# choroid plexus fourth ventricle

Organism: Danio rerio
Source: ZFIN single-gene phenotypes, by affected structure or process
Aspect: zebrafish anatomy

Choroid plexus that is part of the fourth ventricle.

Genes whose perturbation gives this phenotype (3):
- katnb1 (katanin regulatory subunit B1): (cilium decreased amount) katnb1<mh102/mh102> ZDB-PUB-220920-11; (has fewer parts of type single ciliated epithelial cell) katnb1<mh102/mh102> ZDB-PUB-220920-11; (cilium decreased length) katnb1<mh102/mh102> ZDB-PUB-220920-11; 1 more
- notch1a (notch receptor 1a): (shape) mn16Et + MO1-notch1a ZDB-PUB-080908-10
- notch1b (notch receptor 1b): (increased size) mn16Et + MO4-notch1b ZDB-PUB-080908-10

Identifier: ZFA:0001446
Parent terms: is a choroid plexus; part of fourth ventricle
